# Quercetin dihydrate

Organism: Homo sapiens
Source: DSigDB
Evidence: text mining of abstracts

Genes named with it (181):
- AATF: PMID 23524314, 22450264, 21052942, 23107705, 24956891, 24956891
- ABCA1: PMID 21447443, 20083342, 23743621, 20483746, 20148354, 23044718
- ABCG2: PMID 22743241, 21139040, 21139040, 23192864, 23724859, 22690247
- ACE: PMID 22332099, 21716693, 22980808, 20406213, 20626248, 22935338
- ACHE: PMID 24727240, 22450264, 23840266, 21052942, 23023693, 23797318
- ACKR5: PMID 22469745, 22402395, 24447267, 23201450, 24378968, 22990457
- AHR: PMID 22867086, 23281070, 22334599, 21420423, 22422552, 19608276
- AKR1B1: PMID 21967691, 22377672, 20148354, 21189083, 21452825, 24170973
- ALB: PMID 22584252, 19278846, 22634515, 22634515, 22154986, 23231348
- ALDH1B1 (aldehyde dehydrogenase 1 family member B1): PMID 24950183, 22447684, 22445681, 22873488, 22023707
- ALOX15: PMID 22634836, 24635191, 24635191, 24927051, 24927051, 22497768
- ALOX5: PMID 22595451, 21975819, 21975819, 23380204, 24702030, 24976682
- APP: PMID 19720149, 22008478, 22008478, 22995388, 19958779, 22728078
- APRT: PMID 24593786, 23061908, 21325438, 22956389, 22137869
- ARSH: PMID 21417279, 21741473, 20307882, 23403185, 21779561
- ATF6: PMID 23426513, 23426513, 22829699, 22829699, 24726443, 24726443
- ATP1B1: PMID 22272182, 21530606, 23353866, 24238016, 20957679, 23458197
- ATP8A2: PMID 22918785, 23220257, 22275840, 20971104, 24593786, 23353866
- AURKB: PMID 24114481, 22195561, 22195561, 23432816, 23094058, 22549467
- BBS9: PMID 19916501, 22224274, 21355274, 24282947, 21818967, 23716364
- BCL2 (BCL2 apoptosis regulator): PMID 24530315, 22447039, 22127757, 22200874, 21173056, 21964380
- BCL2L1: PMID 22842769, 23997041, 21337715, 22467373, 23711929, 23353698
- BECN1: PMID 24682729, 22001349, 24133573, 22765290, 19962996
- CASP3: PMID 20533396, 21472457, 23010483, 24210099, 20157237, 23000882
- CASP8 (caspase 8): PMID 23197198, 22300659, 23030068, 21165570, 21843623, 20654599
- CASP9: PMID 23197198, 20508819, 23044718, 23561118, 21425153, 21805050
- CBL: PMID 21833993, 22548048, 24746837, 21396480, 21314155, 21462320
- CBX8: PMID 21961238, 20596804, 22452782, 24019576, 23265454, 21308698
- CDH2: PMID 22422628, 20971552, 21752154, 24969881, 22023707
- CDT1: PMID 24472704, 23139136, 22115032, 22115032, 23422925, 23422925
- CEACAM1 (CEA cell adhesion molecule 1): PMID 20671576, 23656499, 21914440, 23928508, 23570998, 21597316
- CHST2: PMID 22424477, 22424477, 21256954, 24559113, 22830632
- CHUK: PMID 20386985, 24325454, 22843013, 20858478, 23727915, 23504962
- CMA1: PMID 24174370, 21207318, 21306479, 21286694, 21286694, 23201076
- COMT: PMID 20606002, 24354565, 20600213, 23206800, 24314868, 22438067
- COX8C: PMID 23469842, 21833993, 21229414, 22829699, 25072199, 20828867
- CSH1: PMID 22634836, 20603090, 23107721, 22511465, 23106349, 23875561
- CTRL: PMID 23062800, 25095665, 22001989, 25020860, 21992595, 22698256
- CYCS: PMID 21138867, 20371363, 22275840, 21554158, 21602595, 23529952
- CYGB: PMID 21115944, 21303923, 23096085, 20889382, 24768738, 22421793
- CYLD: PMID 20833053, 24185912, 23609969, 24958675, 22607534, 23466539
- CYP2B6: PMID 24792329, 21303923, 23096085, 20889382, 20044584, 23434495
- CYP2C8: PMID 21680781, 21692342, 21692342, 24687737, 22867086, 25025048
- DAND5: PMID 20148354, 22842769, 22842769, 22711909, 23530649, 24173369
- DDR2: PMID 23268789, 24519463, 21557738, 24269256, 22956110, 22956389
- DECR1 (2,4-dienoyl-CoA reductase 1): PMID 22441211, 24468743, 20194098, 20694791, 22475026, 21272192
- DHFR: PMID 20429775, 23559539, 24531473, 22690247, 22488414, 24211276
- DIANPH: PMID 21605637, 22469745, 22701621, 24074026, 22011322, 22943758
- DNTT: PMID 21859773, 20096292, 20966765, 19962996, 22627971
- DSC2: PMID 23944027, 23623107, 23245887, 22755137, 22888752, 21226550
- EDN1: PMID 20420790, 22864987, 23947593, 22145946, 22935338, 22935338
- EFEMP2: PMID 23096085, 24480472, 23840245, 24519463, 21139228
- EGF: PMID 24950183, 21308698, 21752154, 23731217, 23099361, 21598989
- EGFR: PMID 23403595, 22465384, 24950183, 23061908, 23618529, 21308698
- ELF3: PMID 20561416, 23918355, 23975167, 22842769, 20577783, 21933852
- EPHB2: PMID 23231807, 20483746, 22056766, 21679050, 23684917, 23874982
- ERBB2: PMID 20363636, 21571029, 24682996, 21965740, 23731217
- ERN1: PMID 20417606, 21896783, 24451129, 22829699, 22829699, 23249147
- ESR1: PMID 22613215, 23731217, 24963805, 21597316, 21732360, 23664836
- F3: PMID 22819449, 23692748, 22172500, 22647223, 24862145, 22784355
- F9: PMID 20828797, 23320351, 22647223, 21308698, 22474599, 24444877
- FASLG: PMID 21779580, 23030068, 21165570, 21114495, 24299158
- FGF4: PMID 22443056, 21295016, 20139905, 24296267, 24296267
- FOXO1: PMID 23618529, 21196331, 22765290, 23874982, 21598989, 21598989
- GCK: PMID 24988203, 22924393, 24176848, 21425153, 22022994
- GINS1: PMID 22809533, 23292678, 24044691, 24044691, 23647015, 21843623
- GLI2: PMID 21445799, 23637768, 23697506, 21776474, 23399664, 22711544
- GP6: PMID 22447684, 22377900, 22869926, 20939605, 24338341
- GPX1: PMID 20860625, 20460716, 21486407, 22227215, 23458202, 21286687
- GSTK1 (glutathione S-transferase kappa 1): PMID 21400027, 24693251, 20925379, 20709174, 21420423, 22812145
- GUSB: PMID 21417279, 20307882, 23403185, 21246822, 19958779
- GYPE: PMID 23271130, 21543555, 21543555, 24687737, 21319366, 22334599
- HBB: PMID 21741473, 23363054, 24215437, 21556223, 22064046, 23355332
- HEBP1: PMID 23994659, 20554019, 22249489, 23295412, 20933534, 21875324
- HERC2: PMID 21899256, 24731381, 21238582, 21238582, 23975336, 24432408
- HK1: PMID 20971104, 21813651, 22690247, 21244849, 23856525, 23856525
- HLP: PMID 23188647, 22817837, 21544726, 22421793, 23434495, 22670860
- HMOX1: PMID 22203790, 23143154, 23143154, 19720149, 22056766, 23770986
- HSD11B1: PMID 22486135, 23569870, 23135897, 21893570, 20346546, 20032478
- HSPA2 (heat shock protein family A (Hsp70) member 2): PMID 19628228, 22933322, 24682729, 24911084, 23580181, 22001349
- HSPA4: PMID 21080136, 22252346, 22183951, 24210099, 20093793, 22345440
- HSPB2: PMID 24902789, 24682729, 24176848, 24911084, 23580181, 21295016
- ICAM1: PMID 21571063, 21571063, 23627472, 24038588, 24038588, 21655098
- IDE: PMID 24148298, 21443429, 23211630, 21139228, 22810500, 23874982
- IFNA1 (interferon alpha 1): PMID 24551817, 22223339, 22465313, 23697506, 21813917
- IGFBP1: PMID 24943009, 21663481, 24353828, 20658310, 24829522, 24080313
- IL10: PMID 21613575, 24991553, 21324570, 23053990, 22491677, 23347547
- IL1B: PMID 20338103, 20510684, 22724024, 20668581, 20685402, 20678173
- IL2: PMID 22474947, 19880376, 23590821, 23317884, 21813917
- IL24: PMID 21971105, 23567828, 24637991, 22201648, 24397958
- IL4: PMID 22474947, 24991553, 22924574, 20981318, 22836623, 19892018
- IL6: PMID 23343139, 22977683, 21613575, 21487493, 20500927, 24934680
- INS: PMID 20022072, 22079288, 24251899, 24331176, 20851304, 24669315
- INSR: PMID 22843013, 24491314, 21439094, 22482891, 22426011
- IRAK1: PMID 24378351, 23411023, 22182430, 22182430, 23735482
- IRF6: PMID 24620730, 21572657, 24632016, 23571140, 21371465, 22001349
- IRS4: PMID 22843013, 24324490, 23504962, 23504962, 24872834, 20943792
- ISYNA1: PMID 23688865, 20417174, 24745035, 21452600, 22491677, 20423726
- JAK2: PMID 23907460, 23533474, 21606625, 21606625, 22426011
- KAT5: PMID 20586760, 20728021, 20228421, 20096260, 20307882, 21893570
- KRIT1: PMID 22991573, 20981028, 21830125, 19880376, 23975336
- KRT6B (keratin 6B): PMID 22272182, 22127757, 21472459, 24951996, 19608276, 23155198
- LCN1: PMID 24380273, 22506385, 24218962, 23723676, 21152275, 21049617
- LDHA: PMID 22967441, 24012702, 20645828, 22275840, 20596804, 24064445
- LEP: PMID 20851304, 22230496, 19914226, 21949907, 23856194, 23533474
- LPO (lactoperoxidase): PMID 22272182, 24320139, 22232641, 24635213, 20358867, 23608239
- LYZ: PMID 21455760, 21586116, 23355332, 21295882, 20977937, 23280648
- MAOB: PMID 24188794, 21190052, 21190052, 21554916, 21554916
- MAPK3 (mitogen-activated protein kinase 3): PMID 24697689, 22855262, 20302682, 22139441, 22139441, 20445016
- MAPK8: PMID 22946646, 21787598, 23564507, 23304202, 23645742, 23735482
- MCL1 (MCL1 apoptosis regulator, BCL2 family member): PMID 21138867, 23044718, 21750559, 22758641, 24275163, 21933852
- MMEL1: PMID 23900938, 19892018, 19608276, 23249183, 23304202
- MMP1 (matrix metallopeptidase 1): PMID 20127038, 20127038, 20465664, 22293351, 22293351, 23790863
- MMP2: PMID 21362404, 21362404, 24001813, 21120545, 23902346, 24146468
- MMP9: PMID 20619256, 20619256, 21120545, 21679050, 24361522, 21752154
- MPO (myeloperoxidase): PMID 23118592, 23000882, 21535585, 24297068, 20440299, 21870604
- MPP2: PMID 22174042, 20515754, 20860660, 23533474, 23530660, 24205999
- MTOR: PMID 23092165, 22460427, 20072929, 24796694, 22251245, 20336006
- MYC: PMID 20626032, 20971552, 22000973, 21796625, 21062672, 22245592
- NDUFA5: PMID 23107961, 24862793, 20957679, 23889049, 22202969, 22475026
- NFKB1: PMID 20664924, 21615022, 20417174, 20483746, 19825222, 20386985
- NFKB2: PMID 22452660, 23975167, 20652710, 21167840, 24716155, 23856194
- NFKBIL1: PMID 22114872, 22117525, 23327877, 23327877, 20926619, 20926619
- NONO (non-POU domain containing octamer binding): PMID 22701621, 20668581, 24491314, 23647015, 22426011
- NSG1: PMID 20681654, 23618529, 22213289, 24760952, 21622943, 21294050
- OCLN: PMID 23738887, 23668856, 20445016, 22903217, 23155198
- OPTN: PMID 21324570, 22421109, 22491677, 23980734, 23458197, 22581333
- PARP2: PMID 22842769, 20648016, 21204621, 24666891, 20438634, 22842013
- PCNA: PMID 22121774, 23554737, 22166789, 20512478, 21779580, 20803121
- PGP: PMID 22200874, 24083712, 22693904, 21779580, 20648016, 21867607
- PHETA1: PMID 21933689, 20603090, 20603090, 22399715, 22223339, 23107721
- PLAU: PMID 21308698, 22431435, 21857970, 24368982, 21468543, 23645742
- PNPLA3: PMID 21949907, 21462320, 22808343, 21655098, 20580672, 19829140
- POLD4: PMID 22174042, 20083342, 24176848, 22293351, 22197970, 24325454
- POMGNT2: PMID 20506539, 23263792, 23053089, 23072384, 22159735, 22767031
- PON2: PMID 20728021, 23743621, 23743621, 20228421, 20228421, 20096260
- PPARG: PMID 21775390, 23094058, 19927026, 24586721, 21833993, 20307882
- PPIG: PMID 21544726, 24065861, 21693041, 21789632, 21127497, 20658310
- PRDX2: PMID 22607534, 23873842, 20335952, 23225009, 23856525, 24044691
- PRRT2: PMID 21250602, 20229133, 23793725, 21951556, 23333628, 19686810
- PTGS1: PMID 20219312, 20219312, 24976682, 24976682, 21261296, 22185406
- PTK2B: PMID 21562239, 22555976, 24491314, 20685402, 19686810, 24465016
- PTPN1: PMID 21341538, 20815701, 21224828, 20943792, 23435948, 23435948
- REG3A (regenerating family member 3 alpha): PMID 22212826, 20925379, 22956389, 22137869, 22137869
- REXO1L1P: PMID 23017387, 24488531, 22497899, 21503619, 24622831, 23132811
- RHO: PMID 20060436, 21425492, 24751879, 20373287, 22232649, 23596983
- RNASEH2A: PMID 23210691, 22139441, 23743621, 20148354, 21436601, 22946646
- ROCK1: PMID 20960038, 22493606, 22732729, 25098714, 23211630
- ROS1: PMID 20591109, 23876028, 21346801, 22918785, 20655974, 24996998
- SCARNA5: PMID 23443773, 21867678, 24902789, 24849437, 22394507, 19804834
- SCD: PMID 23353866, 22561666, 23534466, 24170972, 22968713, 23530660
- SELE: PMID 23798923, 21571063, 19608276, 23466865, 21601209
- SERPINA1: PMID 22202969, 22202969, 20044584, 21256954, 22830632
- SERPINB2: PMID 20626032, 20626032, 24669315, 23477145, 21186817
- SETD2: PMID 20437079, 23097160, 22721393, 22393949, 19466611, 24133573
- SIRT1: PMID 20450879, 25091043, 23123425, 21253976, 22245592, 24465016
- SLC17A5: PMID 22491677, 22515645, 23201450, 24951996, 20668581, 22902988
- SLC25A20: PMID 20417201, 21757330, 23620721, 19688719, 23833973, 25047408
- SLC26A1: PMID 23017387, 20933534, 23131110, 22424477, 22424477, 22334599
- SLC2A4: PMID 23647459, 23664836, 24946265, 21439094, 22713545, 24343960
- SLC7A1: PMID 21486407, 23432816, 20434432, 23519246, 21861917, 23220257
- SOD1: PMID 20385019, 20655974, 24693251, 24846663, 23715526, 23058484
- SPARC: PMID 21281608, 24124281, 21978083, 20136419, 21439358, 24623967
- ST3GAL4: PMID 22166789, 21664865, 23105908, 22011322, 23717483
- STAT3: PMID 23907460, 24759931, 24275163, 22394507, 23573126, 23573126
- TAOK1: PMID 23211366, 23123425, 21965740, 20542118, 20828867, 20858478
- TBX1: PMID 24854135, 23245887, 24076399, 24176370, 24126319
- TNF: PMID 23947593, 20500927, 21769418, 21324570, 23053990, 23210691
- TNFSF10: PMID 20648016, 20096292, 21933852, 23711929, 22284780
- TP53: PMID 21472457, 21302176, 20681654, 20628003, 23342112, 23764886
- TRAP1 (TNF receptor associated protein 1): PMID 23884338, 20417201, 21295016, 21167840, 22810500, 22445681
- TRAPPC9: PMID 23434132, 22331105, 22888752, 24066575, 23251498, 21915944
- TYR (tyrosinase): PMID 22614861, 21290442, 22634836, 20473770, 21391111, 24746259
- TYRP1: PMID 21290442, 24318284, 24318284, 23540163, 24853321, 24853321
- UGT1A10: PMID 21543555, 21543555, 23299247, 23299247, 23299247
- VCAM1: PMID 21487493, 21571063, 24361522, 23583901, 21655098, 19608276
- VEGFA: PMID 21362404, 21830125, 24200945, 20021702, 22981402, 20804812
- VIM: PMID 22422628, 21139228, 21196331, 20718984, 22023707
- WDTC1: PMID 23649552, 20417606, 20957679, 21253976, 21813651, 22956389
- XDH: PMID 22606015, 21558570, 23768357, 21560303, 24250417, 21600261
- XIAP: PMID 20693966, 21196331, 21796625, 20718984, 22002103
